Set: PMC6592166-thnov09p4141s4.xlsx-LC034 Up 138 sigGenes log2TE-geneSymbol
Species: Homo sapiens
Database: Enrichr library Rummagene signatures
Study: PMC6592166
Set type: gene sets mined from supplementary tables of open-access papers
Resource: https://rummagene.com/

Labelled up (139):
- ABCA8 (ATP binding cassette subfamily A member 8)
- AKR1B10 (aldo-keto reductase family 1 member B10)
- AKR1B15 (aldo-keto reductase family 1 member B15)
- ALDH3A1 (aldehyde dehydrogenase 3 family member A1)
- ALOX5AP (arachidonate 5-lipoxygenase activating protein)
- ANKH (ANKH inorganic pyrophosphate transport regulator)
- ANTXR1 (ANTXR cell adhesion molecule 1)
- ANXA2 (annexin A2)
- ANXA2P2 (annexin A2 pseudogene 2)
- ASNS (asparagine synthetase (glutamine-hydrolyzing))
- ATP2A3 (ATPase sarcoplasmic/endoplasmic reticulum Ca2+ transporting 3)
- AVIL (advillin)
- BANF1 (barrier to autointegration nuclear assembly factor 1)
- BCAT1 (branched chain amino acid transaminase 1)
- BLOC1S5 (biogenesis of lysosomal organelles complex 1 subunit 5)
- C3AR1 (complement C3a receptor 1)
- CCL4 (C-C motif chemokine ligand 4)
- CCL4L1 (C-C motif chemokine ligand 4 like 1)
- CCL4L2 (C-C motif chemokine ligand 4 like 2)
- CD3E (CD3 epsilon subunit of T-cell receptor complex)
- CD48 (CD48 molecule)
- CDK14 (cyclin dependent kinase 14)
- CDKN2A (cyclin dependent kinase inhibitor 2A)
- CHMP1B (charged multivesicular body protein 1B)
- CHRD (chordin)
- CHST12 (carbohydrate sulfotransferase 12)
- CISD1 (CDGSH iron sulfur domain 1)
- CLDN11 (claudin 11)
- COL15A1 (collagen type XV alpha 1 chain)
- COMTD1 (catechol-O-methyltransferase domain containing 1)
- COXFA4L2 (cytochrome c oxidase hypoxia associated subunit FA4L2)
- CPEB3 (cytoplasmic polyadenylation element binding protein 3)
- CPXM2 (carboxypeptidase X, M14 family member 2)
- CREB3L4 (cAMP responsive element binding protein 3 like 4)
- CRISPLD2 (cysteine rich secretory protein LCCL domain containing 2)
- CSRP2 (cysteine and glycine rich protein 2)
- CTDSP2 (CTD small phosphatase 2)
- CYP1B1 (cytochrome P450 family 1 subfamily B member 1)
- DDR2 (discoidin domain receptor tyrosine kinase 2)
- DHODH (dihydroorotate dehydrogenase (quinone))
- DNAL4 (dynein axonemal light chain 4)
- DOK2 (docking protein 2)
- ECHDC1 (ethylmalonyl-CoA decarboxylase 1)
- EDIL3 (EGF like and discoidin domains 3)
- EEF1A2 (eukaryotic translation elongation factor 1 alpha 2)
- ELN (elastin)
- EMP1 (epithelial membrane protein 1)
- F13A1 (coagulation factor XIII A chain)
- FANCI (FA complementation group I)
- FCGR2A (Fc gamma receptor IIa)
- FER1L6 (fer-1 like family member 6)
- FPR1 (formyl peptide receptor 1)
- GIMAP4 (GTPase, IMAP family member 4)
- GIMAP6 (GTPase, IMAP family member 6)
- GJA4 (gap junction protein alpha 4)
- GSKIP (GSK3B interacting protein)
- HSPA1B (heat shock protein family A (Hsp70) member 1B)
- HSPB6 (heat shock protein family B (small) member 6)
- ICMT (isoprenylcysteine carboxyl methyltransferase)
- IL27RA (interleukin 27 receptor subunit alpha)
- IL4I1 (interleukin 4 induced 1)
- ISG20L2 (interferon stimulated exonuclease gene 20 like 2)
- KIF2C (kinesin family member 2C)
- KIRREL1 (kirre like nephrin family adhesion molecule 1)
- KLHL7 (kelch like family member 7)
- LAMB3 (laminin subunit beta 3)
- LBH (LBH regulator of Wnt signaling pathway)
- LTBP1 (latent transforming growth factor beta binding protein 1)
- MMP19 (matrix metallopeptidase 19)
- MMP2 (matrix metallopeptidase 2)
- MPHOSPH9 (M-phase phosphoprotein 9)
- MRPS31 (mitochondrial ribosomal protein S31)
- MRPS35 (mitochondrial ribosomal protein S35)
- MS4A6A (membrane spanning 4-domains A6A)
- MS4A6E (membrane spanning 4-domains A6E)
- MUC3A (mucin 3A, cell surface associated)
- MUC3B (mucin 3B, cell surface associated)
- NAAA (N-acylethanolamine acid amidase)
- NCAPD2 (non-SMC condensin I complex subunit D2)
- NEB (nebulin)
- NECAP1 (NECAP endocytosis associated 1)
- NKG7 (natural killer cell granule protein 7)
- NT5C3B (5'-nucleotidase, cytosolic IIIB)
- OLFML2A (olfactomedin like 2A)
- PAQR8 (progestin and adipoQ receptor family member 8)
- PDLIM3 (PDZ and LIM domain 3)
- PDZK1IP1 (PDZK1 interacting protein 1)
- PHB1 (prohibitin 1)
- PIGC (phosphatidylinositol glycan anchor biosynthesis class C)
- PLP2 (proteolipid protein 2)
- PMP22 (peripheral myelin protein 22)
- POM121 (POM121 transmembrane nucleoporin)
- POM121B (POM121 transmembrane nucleoporin B (pseudogene))
- POM121C (POM121 transmembrane nucleoporin C)
- POP1 (POP1 ribonuclease P/MRP subunit)
- PTK7 (protein tyrosine kinase 7 (inactive))
- PYURF (PIGY upstream open reading frame)
- RBM41 (RNA binding motif protein 41)
- REEP6 (receptor accessory protein 6)
- RGS5 (regulator of G protein signaling 5)
- RHOC (ras homolog family member C)
- RHOG (ras homolog family member G)
- RIPOR1 (RHO family interacting cell polarization regulator 1)
- RPL15 (ribosomal protein L15)
- RRP9 (ribosomal RNA processing 9, U3 small nucleolar RNA binding protein)
- SEMA3C (semaphorin 3C)
- SFN (stratifin)
- SFRP1 (secreted frizzled related protein 1)
- SIDT2 (SID1 transmembrane family member 2)
- SLC1A3 (solute carrier family 1 member 3)
- SLC2A1 (solute carrier family 2 member 1)
- SLC2A5 (solute carrier family 2 member 5)
- SMOC2 (SPARC related modular calcium binding 2)
- SOD3 (superoxide dismutase 3)
- SSC5D (scavenger receptor cysteine rich family member with 5 domains)
- STX5 (syntaxin 5)
- SYK (spleen associated tyrosine kinase)
- TCERG1 (transcription elongation regulator 1)
- TESC (tescalcin)
- THBS3 (thrombospondin 3)
- TM7SF2 (transmembrane 7 superfamily member 2)
- TMEM141 (transmembrane protein 141)
- TMEM161B (transmembrane protein 161B)
- TMEM98 (transmembrane protein 98)
- TMX3 (thioredoxin related transmembrane protein 3)
- TNC (tenascin C)
- TOP2A (DNA topoisomerase II alpha)
- TOR2A (torsin family 2 member A)
- TYMS (thymidylate synthetase)
- UQCRQ (ubiquinol-cytochrome c reductase complex III subunit VII)
- VEGFC (vascular endothelial growth factor C)
- VPS37C (VPS37C subunit of ESCRT-I)
- VWCE (von Willebrand factor C and EGF domains)
- WARS1 (tryptophanyl-tRNA synthetase 1)
- WDR72 (WD repeat domain 72)
- WWTR1 (WW domain containing transcription regulator 1)
- ZC3H13 (zinc finger CCCH-type containing 13)
- ZNF436 (zinc finger protein 436)
- ZNF654 (zinc finger protein 654)
